# peptidase activator activity

Organism: Schizosaccharomyces pombe
Source: Gene Ontology annotations
Aspect: molecular function
Evidence codes: IC inferred by curator

Binds to and increases the activity of a peptidase.

Genes annotated directly (1):
- mas2 (putative MPP complex alpha subunit Mas2): enables, IC

Further genes annotated to more specific terms (1):
bun62

Identifier: GO:0016504
Parent terms: is a enzyme activator activity; is a peptidase regulator activity
Child terms with annotated genes: deubiquitinase activator activity (1)
